Organism: Homo sapiens
Source: Harmonizome dataset GO Biological Process Annotations
Set type: biological process
Association: gene-biological process associations from curated gene annotations
Measurement: association by literature curation

Genes (9):
- CCR7 (C-C motif chemokine receptor 7)
- FCER1G (Fc epsilon receptor Ig)
- CNR1 (cannabinoid receptor 1)
- ADCYAP1 (adenylate cyclase activating polypeptide 1)
- C3 (complement C3)
- SELENOS (selenoprotein S)
- FCER1A (Fc epsilon receptor Ia)
- ZP3 (zona pellucida glycoprotein 3)
- IL20RB (interleukin 20 receptor subunit beta)

Gene set: regulation of acute inflammatory response to antigenic stimulus
Any process that modulates the frequency, rate, or extent of an acute inflammatory response to an antigenic stimulus. (Gene Ontology, GO_0002864)
Link: http://amigo.geneontology.org/amigo/term/GO:0002864
